Gastric Bypass
Homo sapiens, Enrichr library PhenGenI Association 2021

Set type: genes mapped to variants associated with a trait
Resource: https://www.ncbi.nlm.nih.gov/gap/phegeni

Genes (9):
- AQP11 (aquaporin 11)
- FOXN3 (forkhead box N3)
- MPPE1P1 (metallophosphoesterase 1 pseudogene 1)
- NPM1P5 (nucleophosmin 1 pseudogene 5)
- PKHD1 (PKHD1 ciliary IPT domain containing fibrocystin/polyductin)
- SALL1 (spalt like transcription factor 1)
- ST8SIA2 (ST8 alpha-N-acetyl-neuraminide alpha-2,8-sialyltransferase 2)
- UNGP1 (uracil-DNA glycosylase pseudogene 1)
- ZBED8 (zinc finger BED-type containing 8)
